PMC4963952-40659 2016 95 MOESM10 ESM.xlsx-HFF - Down-reg pathways-Unnamed 2
Homo sapiens, Enrichr library Rummagene signatures

Study: PMC4963952
Set type: gene sets mined from supplementary tables of open-access papers
Resource: https://rummagene.com/

Labelled down (34):
BUB1B, BUB3, CCNA2, CCNB1, CDC14A, CDC20, CDC25A, CDC25B, CDC25C, CDC45, CDC6, CDC7, CDK1, CDK2, CDKN2A, CDKN2B, CHEK1, DBF4, ESPL1, MAD1L1, MAD2L2, ORC1, ORC6, PCNA, PKMYT1,
PLK1, PRKDC, PTTG1, PTTG2, PTTG3P, RBL1, SMC3, TGFB2, TTK
